Apoptosis suppressors, FerrDb: gene and evidence
Organism: Homo sapiens

HTR2B: GOBP: negative regulation of apoptotic process [HTR2B inhibits Apoptosis; go]
MTRNR2L9: GOBP: negative regulation of apoptotic process [MTRNR2L9 inhibits Apoptosis; go]
ZMYND11: GOBP: negative regulation of apoptotic process [ZMYND11 inhibits Apoptosis; go]
MTRNR2L5: GOBP: negative regulation of apoptotic process [MTRNR2L5 inhibits Apoptosis; go]
MTRNR2L2: GOBP: negative regulation of apoptotic process [MTRNR2L2 inhibits Apoptosis; go]
TGFBR1: GOBP: negative regulation of apoptotic process [TGFBR1 inhibits Apoptosis; go]
ERBB4: GOBP: negative regulation of apoptotic process [ERBB4 inhibits Apoptosis; go]
GCLM: GOBP: negative regulation of apoptotic process [GCLM inhibits Apoptosis; go]
GCLC: GOBP: negative regulation of apoptotic process [GCLC inhibits Apoptosis; go]
PTK2: GOBP: negative regulation of apoptotic process [PTK2 inhibits Apoptosis; go]
ADORA1: GOBP: negative regulation of apoptotic process [ADORA1 inhibits Apoptosis; go]
MSX2: GOBP: negative regulation of apoptotic process [MSX2 inhibits Apoptosis; go]
MAPK8IP3: GOBP: negative regulation of apoptotic process [MAPK8IP3 inhibits Apoptosis; go]
CBS: GOBP: negative regulation of apoptotic process [CBS inhibits Apoptosis; go]
BRAF: GOBP: negative regulation of apoptotic process [BRAF inhibits Apoptosis; go]
UBE2Z: GOBP: negative regulation of apoptotic process [UBE2Z inhibits Apoptosis; go]
MERTK: GOBP: negative regulation of apoptotic process [MERTK inhibits Apoptosis; go]
MAP3K12: GOBP: negative regulation of apoptotic process [MAP3K12 inhibits Apoptosis; go]
FSTL1: GOBP: negative regulation of apoptotic process [FSTL1 inhibits Apoptosis; go]
SERPINB9: GOBP: negative regulation of apoptotic process [SERPINB9 inhibits Apoptosis; go]
ERBB2: GOBP: negative regulation of apoptotic process [ERBB2 inhibits Apoptosis; go]
MAPK8IP1: GOBP: negative regulation of apoptotic process [MAPK8IP1 inhibits Apoptosis; go]
PF4: GOBP: negative regulation of apoptotic process [PF4 inhibits Apoptosis; go]
PRAP1: GOBP: negative regulation of apoptotic process [PRAP1 inhibits Apoptosis; go]
LTF: GOBP: negative regulation of apoptotic process [LTF inhibits Apoptosis; go]
